patent ductus arteriosus
Mus musculus, Alliance of Genome Resources disease annotations

A congenital heart defect characterized by the persistent opening of fetal DUCTUS ARTERIOSUS that connects the PULMONARY ARTERY to the descending aorta (AORTA, DESCENDING) allowing unoxygenated blood to bypass the lung and flow to the PLACENTA. Normally, the ductus is closed shortly after birth.

Identifier: DOID:13832
Synonyms: patency of the ductus arteriosus; PATENT DUCTUS ARTERIOSUS 1; patent ductus arteriosus familial; patent ductus botalli; PDA; PDA1
Parent terms: is a congenital heart disease
Child terms with annotated genes: Fontaine progeroid syndrome (1); Char syndrome (1)
Evidence codes: IEA electronic annotation; TAS traceable author statement

Associated genes (13):
- Acta1 (actin alpha 1, skeletal muscle): implicated via orthology, IEA based on ACT1 (Sce)
- Acta2 (actin alpha 2, smooth muscle, aorta): implicated via orthology, IEA based on ACT1 (Sce)
- Actb (actin, beta): implicated via orthology, IEA based on ACT1 (Sce)
- Actbl2 (actin, beta-like 2): implicated via orthology, IEA based on ACT1 (Sce)
- Actc1 (actin, alpha, cardiac muscle 1): implicated via orthology, IEA based on ACT1 (Sce)
- Actg1 (actin, gamma, cytoplasmic 1): implicated via orthology, IEA based on ACT1 (Sce)
- Actg2 (actin, gamma 2, smooth muscle, enteric): implicated via orthology, IEA based on ACT1 (Sce)
- Myh11 (myosin, heavy polypeptide 11, smooth muscle): implicated via orthology, IEA based on MYH11 (Hsa)
- Myocd (myocardin): implicated, TAS (Myocd<tm1Msp>) PMID:18188448
- Prdm6 (PR domain containing 6): implicated via orthology, IEA based on PRDM6 (Hsa)
- Ptgis (prostaglandin I2 (prostacyclin) synthase): implicated via orthology, IEA based on PTGIS (Hsa)
- Sox17 (SRY (sex determining region Y)-box 17): implicated via orthology, IEA based on SOX17 (Hsa)
- Tfap2b (transcription factor AP-2 beta): implicated, TAS (Tfap2b<em1Fenli>) PMID:29804851 | implicated via orthology, IEA based on TFAP2B (Hsa)

Further genes annotated to more specific terms (1):
Slc25a24
